# SLC35F2

Organism: Homo sapiens
Source: miEAA, NPInter mature

microRNAs (19):
hsa-miR-1207-3p hsa-miR-1255a hsa-miR-1255b-5p hsa-miR-1272 hsa-miR-155-3p hsa-miR-3127-5p hsa-miR-3145-3p hsa-miR-3161 hsa-miR-335-3p hsa-miR-511-5p hsa-miR-513a-3p hsa-miR-539-5p hsa-miR-548c-3p hsa-miR-579-3p hsa-miR-580-3p hsa-miR-586 hsa-miR-590-3p hsa-miR-664a-3p hsa-miR-9-3p
